# pkamediated

Organism: Homo sapiens
Source: Harmonizome dataset GeneRIF Biological Term Annotations
Set type: biological term
Association: gene-biological term associations from literature-supported statements describing functions of genes
Measurement: association by literature curation

Genes (29):
- NR1H3 (nuclear receptor subfamily 1 group H member 3)
- VWF (von Willebrand factor)
- KCNH2 (potassium voltage-gated channel subfamily H member 2)
- SP3 (Sp3 transcription factor)
- SLC9A3 (solute carrier family 9 member A3)
- H1-4 (H1.4 linker histone, cluster member)
- AKAP8L (A-kinase anchoring protein 8 like)
- ATR (ATR checkpoint kinase)
- GP1BB (glycoprotein Ib platelet subunit beta)
- TMPO (thymopoietin)
- XIAP (X-linked inhibitor of apoptosis)
- SP1 (Sp1 transcription factor)
- WWOX (WW domain containing oxidoreductase)
- PRKACA (protein kinase cAMP-activated catalytic subunit alpha)
- SREBF1 (sterol regulatory element binding transcription factor 1)
- ADRB1 (adrenoceptor beta 1)
- PRKAA1 (protein kinase AMP-activated catalytic subunit alpha 1)
- PPP1R16B (protein phosphatase 1 regulatory subunit 16B)
- PRKAR1A (protein kinase cAMP-dependent type I regulatory subunit alpha)
- HIPK2 (homeodomain interacting protein kinase 2)
- HDAC8 (histone deacetylase 8)
- GP9 (glycoprotein IX platelet)
- XPA (XPA, DNA damage recognition and repair factor)
- MCL1 (MCL1 apoptosis regulator, BCL2 family member)
- RHOA (ras homolog family member A)
- PRKACG (protein kinase cAMP-activated catalytic subunit gamma)
- LRRK2 (leucine rich repeat kinase 2)
- MCTS1 (MCTS1 re-initiation and release factor)
- AKAP7 (A-kinase anchoring protein 7)
